Organism: Homo sapiens
Source: ChEA3 tissue library, heart
Content: genes co-expressed with the factor in samples of this tissue

Co-expressed genes (300):
HAPLN3, TP53I11, SMARCD1, LTB4R, PIANP, VWCE, SLBP, LRRC4, SHKBP1, CBLN2, SRC, TMEM216, DYNLL1, THPO, EPHB2, ABCB11, CHST11, LRRTM1, PASK, SV2A, PRDX4, NLGN2, KCND1, GLI2, PTBP1,
TIMELESS, FOXF2, CACNG4, PLEKHG4, BMPER, SACK1H, FBLN7, MYBL2, MRM2, UGT3A2, NOP2, ESPL1, CCDC137, GPR19, PIERCE1, GGT2P, NECTIN2, AC009014.3, CPSF4, ACTB, ATIC, WNT5A, CHRNA3, LDLRAD3, RUVBL1,
LYPD6B, SLC29A3, SRSF2, ADM5, GAL3ST4, RFWD3, ERRFI1, NKX3-2, PHGDH, KRT8, ZNF574, RAD54L, CELSR3, YTHDF1, PABPC1L, INAVA, WDR5, NKX3-1, RAB8A, SLC1A5, VPS25, STAC, AATF, CDK4, E2F3,
LYPD6, DUSP12, ETV5, SLC25A22, DSCC1, VWA5A, FOXM1, SALL1, COPS7B, DUSP6, TMEM59L, GEMIN4, PCNA, CCNB2, EFNA4, RNF4, AAAS, CCDC74B, PPP4C, FBL, ZSCAN21, TOE1, RAN, ERGIC3, GGT3P,
TCF3, ASIC1, RAB34, SRSF7, ALG8, KRT18, HAPLN4, ALPL, DPM2, SSBP3, RCE1, ALX1, LAS1L, CDC6, PYM1, JAG1, C11orf98, ELOF1, NUDT1, NCAPH, DCLRE1B, TAC3, ISG20L2, IPO4, NIP7,
PAICS, DDX11, TTLL4, NECAB2, NCOA5, IGLON5, CSRP2, NID2, CDCA5, SF3A3, NIPAL4, SELENOV, NGEF, NKAIN1, DTYMK, GAREM2, FBXO5, H2AZ1, CDC25C, CEP72, RCC2, IGSF21, GTF3C2, CFAP298, CDCA7,
PCOLCE, KRT8P8, CLK2, PSRC1, G6PC3, PISD, SNRPB, SMPD4, ALG3, MARS1, CHAMP1, CDCA8, APEX1, JPT2, DLG5, SF3B2, CNTNAP4, CHRNB4, CCNE1, CYP2F2P, RP11-1035H13.3, PLK1, ISL1, CSNK2A2, CFC1,
PAQR8, FOLR1, CFC1B, ORC1, GGTLC5P, AUNIP, SRM, BUD13, CENPS, HASPIN, RUBCNL, SMARCB1, P3H2, NUP85, ACTL6A, MTA2, UNG, PAX1, URB2, RPL6, PRKD1, C1orf226, EIF2B1, CDC25A, NRM,
RRP1B, RIPPLY3, CHD1L, RFC5, NPY, NRP2, ZNF689, WDR53, RTCB, BSCL2, RP4-740C4.5, SNRPFP1, TUBB, SSRP1, PRDX6, CREG1, PSMB4, CDCA3, OTUB2, SPINK4, NUP50, CNOT9, VPS33B, ARL4C, ZNF48,
RHOA, CIT, LRRC63, NUP188, TRIAP1, MED30, CHEK1, PHF13, BORA, PPP1R10, HJURP, SLC35B4, BYSL, NTRK1, HDGF, VAC14, PRKCSH, RRM2, MCM6, GLB1L, GS1-124K5.12, PRELID1, GEMIN7, DEPDC1B, CYP26C1,
FAM89A, EFS, RNPEP, ARPC4, PRPF19, KIF4A, GLA, PPT1, CELF3, RPS10, PRIM1, PCGF2, SNRPA, HNRNPAB, ATAT1, SURF2, BRSK1, GINS1, SLC5A6, TMEM208, LAG3, BOC, KHDRBS1, CNOT3, ARF3,
ZBTB39, NACC1, SPSB2, CYP2T1P, MREG, POLE, SSR2, CAD, FUOM, WDR46, MINAR1, CGN, NEO1, CLIP3, POLA2, MCM7, FANCA, NEMP1, GANAB, CTPS1, PLPPR4, NETO1, ALG1, CLN6, VANGL2

Transcription factor: PRRX2 (paired related homeobox 2)
